Noonan syndrome 1
Homo sapiens, Alliance of Genome Resources disease annotations

A Noonan syndrome that has material basis in the PTPN11 gene on chromosome 12q24.

Identifier: DOID:0060578
Synonyms: Noonan syndrome type 1; NS1
Parent terms: is a autosomal dominant disease; is a Noonan syndrome
Evidence codes: IAGP association of genotype and phenotype; IEA electronic annotation

Associated genes (2):
- PTPN11 (protein tyrosine phosphatase non-receptor type 11): implicated via orthology, IEA based on Ptpn11 (Mmu), csw (Dme) | implicated, IAGP
- PTPN6 (protein tyrosine phosphatase non-receptor type 6): implicated via orthology, IEA based on csw (Dme)
